# rofecoxib

Organism: Homo sapiens
Source: DSigDB
Evidence: PubChem bioassay activity

Targets (3):
- UHRF1 (ubiquitin like with PHD and ring finger domains 1)
- ALDH1A1 (aldehyde dehydrogenase 1 family member A1): Potency 2.8184 uM
- MBD2 (methyl-CpG binding domain protein 2)
